# Genital ulcers

Organism: Homo sapiens
Source: Enrichr library DisGeNET
Set type: genes associated with a disease
Resource: https://www.disgenet.org

Genes (13):
- HLA-DRB1 (major histocompatibility complex, class II, DR beta 1)
- HSPD1 (heat shock protein family D (Hsp60) member 1)
- IFNL4 (interferon lambda 4 (gene/pseudogene))
- MTHFR (methylenetetrahydrofolate reductase)
- ZAP70 (zeta chain of T cell receptor associated protein kinase 70)
- DCLRE1C (DNA cross-link repair 1C)
- CXCR4 (C-X-C motif chemokine receptor 4)
- SULT2A1 (sulfotransferase family 2A member 1)
- CCR5 (C-C motif chemokine receptor 5)
- HLA-A (major histocompatibility complex, class I, A)
- CD14 (CD14 molecule)
- APOE (apolipoprotein E)
- HLA-B (major histocompatibility complex, class I, B)
